OLIVETOL
Homo sapiens, DSigDB

Evidence: ChEMBL activity

Targets (1):
- CYP3A4 (cytochrome P450 family 3 subfamily A member 4): Potency 12589.3 nM
